Organism: Mus musculus
Source: MSigDB 2026.2.Mm, GO biological process

Members (15):
- Pde1a (phosphodiesterase 1A, calmodulin-dependent)
- Pde4a (phosphodiesterase 4A, cAMP specific)
- Cnp (2',3'-cyclic nucleotide 3' phosphodiesterase)
- Pde5a (phosphodiesterase 5A, cGMP-specific)
- Gm45837
- Pde8b (phosphodiesterase 8B)
- Pde4c (phosphodiesterase 4C, cAMP specific)
- Gnat1 (G protein subunit alpha transducin 1)
- Pde7a (phosphodiesterase 7A)
- Pde4b (phosphodiesterase 4B, cAMP specific)
- Pde4d (phosphodiesterase 4D, cAMP specific)
- Pde9a (phosphodiesterase 9A)
- Pde10a (phosphodiesterase 10A)
- Pde8a (phosphodiesterase 8A)
- Pde7b (phosphodiesterase 7B)

Gene list: GOBP_CYCLIC_NUCLEOTIDE_CATABOLIC_PROCESS
cyclic nucleotide catabolic process
Exact source: GO:0009214
